# SEH1L

Organism: Homo sapiens
Source: Enrichr library huMAP
Set type: proteins that physically interact with the named protein or belong to its complex
Resource: http://proteincomplexes.org/

Genes (22):
AAAS, GLE1, NDC1, NUP107, NUP133, NUP153, NUP155, NUP160, NUP205, NUP210, NUP35, NUP37, NUP43, NUP85, NUP93, NUP98, NXF1, RANBP2, RGPD8, SUMO1, TMEM209, TMEM214
